Organism: Danio rerio
Source: FishEnrichr library GO Molecular Function 2018
Set type: genes annotated to a Gene Ontology molecular function

Genes (12):
efna3b, efnb3a, si:dkey-246i14, efnb2a, efna1a, efna2a, efnb2b, efnb3b, efna1b, efnb1, efna5a, efna5b

Gene list: ephrin receptor binding (GO:0046875)
